Cytoskeleton: microtubule: tubulin modification
Caenorhabditis elegans, WormCat

Genes (16):
- ttll-4 (Tubulin polyglutamylase ttll-4)
- mec-17 (Alpha-tubulin N-acetyltransferase 1;N-acetyltransferase domain-containing protein)
- tbcb-1 (Tubulin-specific chaperone B)
- tbca-1 (Tubulin-specific chaperone A)
- ttll-15 (putative tubulin polyglutamylase ttll-15)
- ttll-5 (Tubulin polyglutamylase ttll-5)
- gip-1 (Gamma tubulin complex component protein N-terminal domain-containing protein;Gamma-tubulin complex component)
- ttll-12 (Tubulin--tyrosine ligase-like protein 12)
- tbcd-1 (Tubulin-specific chaperone D)
- ttll-9 (putative tubulin polyglutamylase ttll-9)
- coel-1 (Tubulin-specific chaperone cofactor E-like protein)
- tbce-1 (Tubulin-specific chaperone E)
- tppp-1 (Tubulin polymerization-promoting protein homolog)
- tbcc-1 (C-CAP/cofactor C-like domain-containing protein)
- atat-2 (Alpha-tubulin N-acetyltransferase 2)
- ttll-11 (Tubulin polyglutamylase ttll-11)
